# zaprinast

Organism: Homo sapiens
Source: DSigDB
Evidence: PubChem bioassay activity

Targets (7):
- HIF1A (hypoxia inducible factor 1 subunit alpha): Potency 5.0119 uM
- CYP1A2 (cytochrome P450 family 1 subfamily A member 2)
- ALOX15 (arachidonate 15-lipoxygenase): Potency 15.8489 uM
- HPGD (15-hydroxyprostaglandin dehydrogenase): Potency 6.3096 uM; Potency 8.9125 uM; Potency 15.8489 uM
- ALDH1A1 (aldehyde dehydrogenase 1 family member A1): Potency 19.9526 uM; Potency 22.3872 uM
- USP2 (ubiquitin specific peptidase 2): Potency 1.5849 uM; Potency 10.0 uM
- EHMT2 (euchromatic histone lysine methyltransferase 2): Potency 14.1254 uM
